UDP phosphatase activity
Saccharomyces cerevisiae S288C, Gene Ontology annotations

Catalysis of the reaction: UDP + H2O = UMP + phosphate.

Identifier: GO:0045134
Synonyms: UDP phosphohydrolase activity; uridine-diphosphatase activity
Parent terms: is a nucleoside diphosphate phosphatase activity
Aspect: molecular function
Evidence codes: IBA biological aspect of ancestor; IDA direct assay; IEA electronic annotation

Genes annotated directly (2):
- GDA1 (guanosine diphosphatase): enables, IDA PMID:11425802; IBA; IEA
- YND1 (apyrase): enables, IBA
